Organism: Homo sapiens
Source: CellMarker 2.0
Tissue: Periodontium
Condition: normal

Marker genes (1):
- KRT6A (keratin 6A): experiment (PMID 35154475)

Cell type: Epithelial cell, Periodontium
Cell Ontology: CL:0000066
Papers: Single-cell RNA landscape of the osteoimmunology microenvironment in periodontitis. Theranostics 2022 (PMID 35154475)
